dauer arrest variant WBPhenotype:0000159
Caenorhabditis elegans, WormEnrichr library Phenotypes WormBase 2018

Set type: genes associated with a phenotype

Genes (23):
eak-3, cdh-12, eak-6, daf-2, sdf-9, daf-9, par-5, M117.3, daf-12, sod-1, hsb-1, C15F1.13, eak-4, age-1, eak-7, cki-1, akt-1, mrp-5, daf-28, daf-36, let-277, hpd-1, ftt-2
